# DREAM Complex and FOXM1/MYBL2 Promote Cell Cycle Progression in Cancer

Organism: Homo sapiens
Source: Enrichr library Elsevier Pathway Collection
Set type: genes taking part in a curated pathway
Resource: http://www.transgene.ru/disease-pathways/

Genes (28):
- CDC25B (cell division cycle 25B)
- LIN37 (lin-37 DREAM MuvB core complex component)
- CDKN1A (cyclin dependent kinase inhibitor 1A)
- NEK2 (NIMA related kinase 2)
- CDKN1B (cyclin dependent kinase inhibitor 1B)
- CCND1 (cyclin D1)
- CCNE1 (cyclin E1)
- CDK6 (cyclin dependent kinase 6)
- LIN54 (lin-54 DREAM MuvB core complex component)
- LATS2 (large tumor suppressor kinase 2)
- DYRK1A (dual specificity tyrosine phosphorylation regulated kinase 1A)
- MYBL2 (MYB proto-oncogene like 2)
- CCNB1 (cyclin B1)
- RBL1 (RB transcriptional corepressor like 1)
- RBL2 (RB transcriptional corepressor like 2)
- LIN52 (lin-52 DREAM MuvB core complex component)
- RBBP4 (RB binding protein 4, chromatin remodeling factor)
- AURKA (aurora kinase A)
- LIN9 (lin-9 DREAM MuvB core complex component)
- PLK1 (polo like kinase 1)
- TP53 (tumor protein p53)
- ESR1 (estrogen receptor 1)
- CDK1 (cyclin dependent kinase 1)
- CDK4 (cyclin dependent kinase 4)
- FOXM1 (forkhead box M1)
- CCNA2 (cyclin A2)
- LATS1 (large tumor suppressor kinase 1)
- BIRC5 (baculoviral IAP repeat containing 5)
